NEK2 (NIMA related kinase 2)
Homo sapiens, PTMsigDB

Category: kinase substrate sites curated by PhosphoSitePlus

Substrates and sites (16):
- CD274 (CD274 molecule): T194; T210
- CEP250 (centrosomal protein 250): S2417; S2064; S2421
- CNTROB (centrobin, centriole duplication and spindle assembly protein): S41; T35; S36; S45
- DVL3 (dishevelled segment polarity protein 3): S643; S697; T15; S280
- EEF2 (eukaryotic translation elongation factor 2): S595
- FANCA (FA complementation group A): T351
- GAS2L1 (growth arrest specific 2 like 1): S352
- LRRC45 (leucine rich repeat containing 45): S661
- NDC80 (NDC80 kinetochore complex component): S165
- NEK2 (NIMA related kinase 2): S241; S397; S428; T170; S171; S402; S356; T175; T179
- NPM1 (nucleophosmin 1): S88; S70
- PPP1CC (protein phosphatase 1 catalytic subunit gamma): T307; T318
- SGO1 (shugoshin 1): S14; S507
- TERF1 (telomeric repeat binding factor 1): S114
- TP53 (tumor protein p53): S315
- TRIOBP (TRIO and F-actin binding protein): T221
